microRNA: hsa-miR-323b-3p
Species: Homo sapiens
Database: DIANA-TarBase v9

Targets supported by HITS-CLIP (108):
ACSL3, ADH5, ADSS2, ANP32A, APLP2, ARF6, ARHGAP18, ASPHD2, ATXN7, BAG6, BLTP3A, BTBD8, C1QBP, C8orf76, CACNA2D3, CAND1, CBL, CBX5, CD34, CENPI, CKAP5, CRIM1, DDX3Y, DICER1, DRD1,
DSTN, ECHS1, EFEMP1, ENSG00000291313, ETV3, FASTKD2, FBXO42, FBXO44, FCHSD2, FN1, FRS2, FUNDC1, GAPDH, GASK1B, GPBP1, HCN1, HELZ, HERC1, HERC4, HNRNPL, HNRNPM, HYOU1, IFT20, INPP5F, ITPR1,
KANK1, KLC4, KLHL2, LACTB2, LIG4, LMBRD2, MBNL1, MET, MICU3, MRPL16, NDFIP2, NDRG2, NFIL3, NHLRC2, NOVA1, PCYOX1, PHAX, PHF3, PPP6C, PRPF8, PTPN3, RAB5IF, RAVER2, RNF10, RNF25,
RPA1, RYR2, SCAF4, SCN2A, SIN3A, SLC25A28, SLC2A3, SLC6A11, SMCR8, SNX13, SNX14, SNX18, SPTBN1, SS18, STAT1, SUPT7L, TATDN3, TGIF2-RAB5IF, TNKS, TP53BP1, TRA2A, TTN, TXNDC16, UBA2, UPF2,
USP4, USP47, USP48, WDFY2, WDR48, XPO1, YAP1, ZDHHC21
